# migraine with aura

Organism: Xenopus tropicalis
Source: Alliance of Genome Resources disease annotations
Evidence codes: IEA electronic annotation

A migraine characterized by migraine headache which is preceded or accompanied by a transient focal neurological phenomenon.

Associated genes (6):
- drd2 (dopamine receptor D2): implicated via orthology, IEA based on DRD2 (Hsa)
- trpv3 (transient receptor potential cation channel, subfamily V, member 3): implicated via orthology, IEA based on TRPV3 (Hsa)
- mthfr (methylenetetrahydrofolate reductase (NAD(P)H)): implicated via orthology, IEA based on MTHFR (Hsa)
- cacna1a (calcium channel, voltage-dependent, P/Q type, alpha 1A subunit): implicated via orthology, IEA based on CACNA1A (Hsa)
- dbh (dopamine beta-hydroxylase (dopamine beta-monooxygenase)): implicated via orthology, IEA based on DBH (Hsa)
- atp1a2 (ATPase, Na+/K+ transporting, alpha 2 polypeptide): implicated via orthology, IEA based on ATP1A2 (Hsa)

Further genes annotated to more specific terms (6):
- atp1a1 (ATPase Na+/K+ transporting subunit alpha 1)
- scn1a (sodium channel, voltage gated, type I alpha subunit)
- atp12al (ATPase, H+/k+ transporting, nongastric, alpha polypeptide like)
- atp4a (ATPase H+/K+ transporting subunit alpha)
- atp1a3 (ATPase, Na+/K+ transporting, alpha 3 polypeptide)
- cacna1e (calcium channel, voltage-dependent, R type, alpha 1E subunit)

Identifier: DOID:10024
Synonyms: acute onset aura migraine; basilar artery migraine; basilar migraine; basilar migraines; basilar type migraine; Classical Migraine
Parent terms: is a migraine
Child terms with annotated genes: familial hemiplegic migraine (8)
